# Lactamase B

Organism: Homo sapiens
Source: Enrichr library Pfam Domains 2019
Set type: genes whose proteins contain a domain or belong to a family
Resource: https://pfam.xfam.org/

Genes (9):
- CPSF3 (cleavage and polyadenylation specific factor 3)
- ELAC1 (elaC ribonuclease Z 1)
- ETHE1 (ETHE1 persulfide dioxygenase)
- HAGH (hydroxyacylglutathione hydrolase)
- HAGHL (hydroxyacylglutathione hydrolase like)
- LACTB2 (lactamase beta 2)
- MBLAC1 (metallo-beta-lactamase domain containing 1)
- MBLAC2 (metallo-beta-lactamase domain containing 2)
- PNKD (PNKD metallo-beta-lactamase domain containing)
